microRNA set: NONHSAG027647
Species: Homo sapiens
Database: miEAA, NPInter mature

microRNAs (9):
hsa-miR-760 hsa-miR-9-5p hsa-miR-362-5p hsa-miR-136-3p hsa-miR-149-3p hsa-miR-6504-3p hsa-miR-500b-5p hsa-miR-212-5p hsa-miR-3064-3p
